# Estropipate

Organism: Homo sapiens
Source: DSigDB
Evidence: PubChem bioassay activity

Targets (1):
- ESR1 (estrogen receptor 1): Potency 0.0188 uM; Potency 0.0477 uM; Ratio Potency (uM) 0.064799 uM
